sphingolipid biosynthetic process
Homo sapiens, Harmonizome dataset GO Biological Process Annotations 2015

The chemical reactions and pathways resulting in the formation of sphingolipids, any of a class of lipids containing the long-chain amine diol sphingosine or a closely related base (a sphingoid). (Gene Ontology, GO_0030148)

Link: http://amigo.geneontology.org/amigo/term/GO:0030148
Set type: biological process

Genes (63):
SGPL1, TLCD3B, SGPP1, UGT8, SPTLC2, ACER3, B4GALNT1, PRKD1, SMPD4, SPTLC1, PLPP3, P2RX1, ALOX12B, ST3GAL5, CERT1, SPTLC3, HACD2, GAL3ST1, CLN8, ST8SIA2, DEGS1, CERS4, KDSR, ACER2, A3GALT2,
SPTSSB, SGMS2, ST8SIA4, PLPP1, CERS1, PLPP2, ST8SIA1, GBA1, ST8SIA3, SPHK2, PPM1L, ST8SIA5, SGMS1, SAMD8, VAPB, ACER1, ELOVL1, SPTSSA, SMPD2, VAPA, SGPP2, CERS2, CERS5, ALOXE3, ST6GALNAC6,
SPHK1, A4GALT, ST6GALNAC5, ST8SIA6, UGCG, CSNK1G2, SMPD1, CERS3, P2RX7, DEGS2, LARGE1, AGK, CERS6
